# Meiotic synapsis

Organism: Homo sapiens
Source: miEAA, miRPathDB Reactome mature

microRNAs (31):
- hsa-miR-6839-3p
- hsa-miR-6756-5p
- hsa-miR-296-3p
- hsa-miR-629-5p
- hsa-miR-3935
- hsa-miR-8057
- hsa-miR-760
- hsa-miR-6766-5p
- hsa-miR-615-3p
- hsa-miR-4766-5p
- hsa-miR-4483
- hsa-miR-138-5p
- hsa-miR-6822-3p
- hsa-miR-98-5p
- hsa-miR-652-3p
- hsa-miR-34a-5p
- hsa-miR-6748-5p
- hsa-miR-4758-5p
- hsa-miR-1911-5p
- hsa-miR-99b-3p
- hsa-miR-363-5p
- hsa-miR-5004-3p
- hsa-miR-3940-5p
- hsa-miR-1293
- hsa-miR-6802-5p
- hsa-miR-1276
- hsa-miR-6745
- hsa-miR-5693
- hsa-miR-4507
- hsa-miR-193b-3p
- hsa-miR-146a-3p
